L-phenylalanine transmembrane transporter activity
Canis lupus familiaris, Gene Ontology annotations

Enables the transfer of L-phenylalanine from one side of a membrane to the other. L-phenylalanine is 2-amino-3-phenylpropanoic acid.

Identifier: GO:0015192
Synonyms: L-phenylalanine permease activity
Parent terms: is a aromatic amino acid transmembrane transporter activity; is a L-amino acid transmembrane transporter activity
Aspect: molecular function
Evidence codes: IEA electronic annotation

Genes annotated directly (2):
- SLC16A10 (solute carrier family 16 member 10): enables, IEA
- SLC43A2 (solute carrier family 43 member 2): enables, IEA
